F36P_HAEMATOPOIETIC_AND_LYMPHOID_TISSUE
Homo sapiens, Harmonizome dataset CCLE Cell Line Proteomics

Myelodysplastic Syndromes cell line (Cancer Cell Line Encyclopedia)

Link: https://depmap.org/portal/cell_line/F36P_HAEMATOPOIETIC_AND_LYMPHOID_TISSUE
Set type: cell line
Association: gene-cell line associations by differential expression of genes across cell lines
Measurement: protein expression by mass spectrometry

Genes (311):
LRP2, NAA16, MAFF, ACOT2, NKX2-1, PDE4D, EZH2, FZD6, ZFP64, WDR87, CTNNA1, YEATS2, BASP1, PABIR2, CCM2, RIPOR1, SHROOM3, EIF4E, MTAP, TCAF2, CDKL5, TMEM109, EXOSC2, CYP4F11, CYB5B,
SACK1D, ANKRD30A, CAMSAP3, HELZ2, FGFR1, ASRGL1, ADIRF, LRP4, SNX17, ICE2, HLA-B, SESTD1, LRATD1, CPNE2, NOVA2, POLR2M, SRC, INO80B, SLC25A20, CT45A5, BRD4, KRT35, MPHOSPH6, HDGFL2, STBD1,
LYPD3, FECH, SPATA20, LGMN, ARF3, SLC37A4, PDCD6, HSPBP1, SACK1H, TPM4, PSMD11, NR5A1, RBMXL3, ZNF706, IWS1, MANEAL, GLOD4, HOXB9, SPAG1, LOXL2, FAM133A, CLSTN3, LSM1, MTDH, CSTF2T,
TNS3, PIGA, RBPMS2, ABLIM1, VIRMA, PWP1, PRKAR1A, RPS21, ETF1, EPB41L1, GOLGA4, C1orf116, CAVIN1, TMEM134, EIF2B1, CCDC50, ZFAND5, ZNF593, C19orf33, KLF13, NXN, AFAP1, ALDH1L2, MYORG, KIF1C,
STC2, RBFA, PLEKHA6, FGD6, ATRIP, GRHPR, AKR1B10, LAMA3, MBD1, CABLES1, ARRDC1, NTAN1, CAB39L, CAV1, LRIG3, ITIH4, ITGA1, FAM114A1, MREG, CEPT1, TAF1B, TAF1C, CCAR2, POFUT4, VTA1,
CNIH4, CMTR2, NDUFB2, PTCD3, ARPC1A, VGLL4, KCTD3, SUGP2, RASSF1, LIMA1, SNX11, RPAIN, ERAL1, RYR1, PTBP2, VSIG10, MPHOSPH8, MOB4, NUP93, TXNRD1, KIAA0319L, CDKN2A, POLD1, SETD2, ACOT9,
EME1, ZCRB1, PPP6R3, BCAR1, CGGBP1, CCL14, UXT, SHPK, DNAJC2, ATL1, DHX16, CDK12, GBA1, SNX13, DPY19L4, LANCL2, USP22, SUGP1, IFT54, GALNT7, RAB23, IL13RA2, WASHC2C, EPS8L1, KAT5,
TECR, RUSC1, PPP2R5D, HSPA2, ISG20L2, PDPK1, TUBA1C, SS18L1, NSUN7, SEMA3B, COX7C, TTC19, SART1, CHMP4C, CCN3, GRAMD1A, IFT70A, RPL10, SIRT5, ZNF618, MCM6, APP, PYROXD1, BPGM, ACD,
PANK1, TUB, PLAUR, RNF145, NUDT9, TCERG1, DIS3, RPP25, KANSL1, VPS54, MTR, MRPL19, NME1, MTREX, F13A1, SPNS1, SKIC8, CHMP4A, PPM1A, TLK2, THOC2, BRD7, TASOR, MYH11, REPS2,
SIRT1, PLCB4, CTPS2, GULP1, DDX39B, PRKCA, ELP1, HMGA1, SEZ6L2, ANKZF1, CLUH, LONP2, U2SURP, PKP2, THTPA, RRP12, ZMYM1, CDH1, WWOX, GLRX3, MTMR6, TRIM3, ITM2C, MTBP, SNAP29,
SHROOM1, RETREG3, SLC9A6, KIF3B, DDT, EXOC7, RALA, TRPM4, SCO1, PFAS, MAVS, RAB43, MYO1C, NSUN6, TMEM94, TOMM40L, STEAP1, PLEKHA7, NAMPT, STS, SRSF5, FBL, LAMTOR3, RNPEP, NPTN,
RPS20, SDC2, IFT81, PRKCG, INF2, CTNND2, SERPINB5, TAGLN3, PLOD3, TSFM, OSBP, NOTCH3, JADE2, KDELR1, RAB11FIP3, MPC1, PSEN2, DBT, RHOT2, CCDC186, PFKP, ARHGAP11A, NIPSNAP2, LRRFIP1, SPTAN1,
RNASEL, ETV3, XYLB, MRPL48, ARL13B, NSMCE3, TGFBR1, SMARCC2, EPPK1, RALGPS2, KIF21A
